Organism: Homo sapiens
Source: miEAA, miRBase Seed family mature

microRNAs (1):
hsa-miR-935

microRNA set: CAGUUAC
